Gene list: 17161497-Table3
Species: Homo sapiens
Database: Harmonizome dataset GeneSigDB Published Gene Signatures
Study: PMID:17161497
Link: http://genesigdb.org/genesigdb/signaturedetail.jsp?signatureId=17161497-Table3
Set type: PubMedID
Association: gene-PubMedID associations by PubMedID of publication reporting gene signature
Measurement: association by data aggregation

Genes (21):
- TEK (TEK receptor tyrosine kinase)
- TTK (TTK protein kinase)
- CCNE1 (cyclin E1)
- NME1 (NME/NM23 nucleoside diphosphate kinase 1)
- CDH5 (cadherin 5)
- RAMP2 (receptor activity modifying protein 2)
- SERPINB5 (serpin family B member 5)
- TCF21 (transcription factor 21)
- PAK1 (p21 (RAC1) activated kinase 1)
- RASGRF1 (Ras protein specific guanine nucleotide releasing factor 1)
- PTPRB (protein tyrosine phosphatase receptor type B)
- VEGFD (vascular endothelial growth factor D)
- LDB2 (LIM domain binding 2)
- HCK (HCK proto-oncogene, Src family tyrosine kinase)
- TFAP2A (transcription factor AP-2 alpha)
- MAOB (monoamine oxidase B)
- GDF10 (growth differentiation factor 10)
- CCNB1 (cyclin B1)
- VWF (von Willebrand factor)
- DLC1 (DLC1 Rho GTPase activating protein)
- ANOS1 (anosmin 1)
